Organism: Gallus gallus
Source: Gene Ontology annotations
Aspect: molecular function
Evidence codes: IBA biological aspect of ancestor; IEA electronic annotation

Genes annotated directly (3):
- LOC112529982 (syntaxin-4-like): enables, IEA
- STX2 (syntaxin 2): enables, IEA
- STX7 (syntaxin 7): enables, IEA

Genes annotated directly: enables, IBA (8):
- SNAP29 (synaptosome associated protein 29)
- VAMP3 (vesicle-associated membrane protein 3)
- VAMP7 (vesicle associated membrane protein 7)
- GOSR2
- VAMP2 (vesicle-associated membrane protein 2 (synaptobrevin 2))
- VAMP1 (vesicle-associated membrane protein 1 (synaptobrevin 1))
- TSNARE1 (t-SNARE domain containing 1)
- GOSR1

Genes annotated directly: enables, IBA; IEA (6):
SNAP25, STX11, STX17, VTI1A, VTI1B, YKT6

Genes annotated directly: enables, IEA; IBA (8):
- BNIP1 (BCL2 interacting protein 1)
- SEC22B (SEC22 homolog B, vesicle trafficking protein)
- STX10 (syntaxin 10)
- STX16 (syntaxin 16)
- STX18 (syntaxin 18)
- STX19 (syntaxin 19)
- STX1A (syntaxin 1A)
- STX3 (syntaxin 3)

GO term: SNAP receptor activity
Acting as a marker to identify a membrane and interacting selectively with one or more SNAREs on another membrane to mediate membrane fusion.
Identifier: GO:0005484
Synonyms: SNARE
Parent terms: is a protein-macromolecule adaptor activity; part of fusogenic activity
